microRNA set: Sarcomeres
Species: Homo sapiens
Database: miEAA, miRWalk Organs mature

microRNAs (1):
hsa-miR-21-5p
